GO term: negative regulation of syncytium formation by plasma membrane fusion
Species: Macaca mulatta
Database: Gene Ontology annotations
Description: Any process that decreases the frequency, rate or extent of the formation of a syncytium, a mass of cytoplasm containing several nuclei enclosed within a single plasma membrane, by the fusion of the plasma membranes of two or more individual cells.
Identifier: GO:0034242
Parent terms: is a negative regulation of cellular component organization; is a regulation of syncytium formation by plasma membrane fusion
Regulates: negatively regulates syncytium formation by cell-cell fusion
Child terms with annotated genes: negative regulation of myoblast fusion (2)
Aspect: biological process
Evidence codes: IEA electronic annotation

Genes annotated directly (3):
- RAPGEF3 (Rap guanine nucleotide exchange factor 3): involved in, IEA
- LOC114676987 (uncharacterized LOC114676987): involved in, IEA
- ERVFRD-1 (endogenous retrovirus group FRD member 1, envelope): involved in, IEA

Further genes annotated to more specific terms (2):
CFLAR TMEM182
